Organism: Homo sapiens
Source: ChEA3 tissue library, retina
Content: genes co-expressed with the factor in samples of this tissue

Co-expressed genes (300):
HERC5, AC019084.7, NBR2, LRRC69, DUXAP5, RP11-169K17.2, CD163L1, RP11-570L14.1, BLOC1S3, RP11-485B17.10, PRR13P2, F9, EPHA1, POLR1G, OR1L8, SLC25A38P1, EFCAB8, RP11-77H9.1, ASS1P12, ERVV-1, NF1P7, HAL, SPATA31G1, DDX11L16, RPS2P45,
TEX38, SMG1P7, SNX18P1Y, RP11-8L18.2, FTLP6, NPIPB11, MIOX, RP11-548K12.2, SLC5A12, IGHVII-20-3, DDX3P3, ZNF341, NF1P4, IL13, BP-2189O9.2, GPR3, AC107081.1, USP29, KLF3P1, A1CF, FNDC7, BEND2, MRPS36P2, NPM1P19, NPC1L1,
NLRP12, TNFSF14, CAMKMT, CFAP97D1, CTAGE15, RAET1E, PTPN7, SLC39A4, RP11-18O15.1, ACSM4, KLRC1, LDHBP1, MTCO3P5, DEFB129, NCF1, GP5, AC007204.3, ARGFXP2, RP11-726G23.12, PES1P2, TAS2R40, MTCYBP3, CIROZ, CFL1P3, PHOX2B,
SRRM1P3, SPATA31A7, VPS26BP1, RP11-266L9.1, OSCAR, VN1R34P, CYP3A43, PA2G4P4, CYP2A6, HNRNPA3P11, MTND5P7, ADAM18, EXD1, OR4C7P, MTND3P3, APOH, FAM227B, CASP5, SPIN2A, RPS2P44, TPRG1, ANP32D, ICAM4, OR1J1, RP4-673D20.3,
KRTAP21-4P, RP11-353N4.5, SPATA31C1, MTCO1P22, MTND2P22, AC010967.1, AC074019.2, RP11-461G12.2, KLK4, CASP1P2, ACSM3, TSGA13, IGHV3OR16-10, IL2RB, RP5-979D14.1, OR4A2P, TERB1, ADAM2, CCR5, PLEKHG7, SLC28A1, FCRL4, MTND3P25, HSPE1P10, CRIPTO,
AC007899.3, ICOS, ANTXRL, HNRNPA1P1, C8A, THUMPD3P1, MTCO2P8, MTCO1P9, HNRNPA3P2, FAM9B, OR2M7, FCRL6, MTND3P2, RP11-467J12.4, LCK, KIR2DS2, MTCO2P1, RP11-548K12.1, RAD51AP1P1, MTCO2P18, RP11-189G24.2, CAGE1, LILRB5, SIRPB2, AC115115.4,
OR51H1, RP11-241F15.3, RPL5P29, RP11-777B9.1, GFRAL, ACSM5, MTND4LP2, EXOC3L2, POTEB3, MC5R, AC015922.5, INGX, AC002543.2, NBPF6, SHC1P2, RP1-144C9.2, RP11-226P1.1, RP11-751L19.1, RP11-30P21.2, MAPK13, RP11-69H7.2, OR10H3, MAGEA11, AC006116.20, VIL1,
EIF4A2P2, FPR2, MTND6P2, UGT1A7, NME8, MTCYBP11, RSL24D1P2, NF1P6, NPM1P23, MTND6P10, C11orf40, GLULP3, MTCO2P17, TRBV14, RP11-526D8.7, RFX6, RP11-344N17.15, RP11-760D2.13, OR52A1, RP11-1072N2.2, NF1P10, ODCP, ZNF479, HSPD1P3, GOLGA2P9,
TNFSF8, REG1A, ZNF611, CIMAP2, TRIM43CP, IL22RA2, MTCO2P9, SSX1, ATP8B3, MTND4LP10, MTND4P33, CCDC63, AOC4P, RP11-696N14.3, ADAD1, MATN3, MTND4P10, MTATP6P13, RPL26P31, RP11-15B24.5, HSPA8P13, MAP2K4P1, RPL34P3, SERPINB4, MTND6P5,
C3orf86P, RPS4XP6, CHTF8P1, LA16C-60G3.7, B3GNT6, TRIM51FP, RP11-81A1.8, RP11-163O19.16, AC113618.2, MTND3P7, AXDND1, BNIP3P4, HSD3B1, OR10Q2P, RP3-521E19.3, OR2B11, KRT126P, KLF17, ANP32BP1, DPEP2, RP11-568G20.2, RP11-339B9.1, DNM1P34, RP13-238N7.2, SEMG2,
IL17A, RP11-812E19.10, OR11H13P, CD1B, CTD-3051L14.14, RP11-463M14.1, RP11-510I21.1, APOC4-APOC2, CLEC1B, HMGB1P37, MTND4P30, RP11-328C8.2, TBC1D21, AC004019.10, RPSAP64, OR4U1P, IGHV3-73, CXorf51B, OR6P1, PIK3R6, PRPF19P1, GOLGA6D, SPZ1, HMGB3P11, CYP4A26P,
HARBI1, RP11-1217F2.19, IGKV1D-37, AC005086.1, RP5-837O21.8, MRPS18BP2, XXBAC-BPG637J10.3, OR52P2P, SETP11, UBTFL11, XIRP2, CTD-2514C3.1, KRT83, BNIP3P37, REG1B, MTND4P17, AIF1, RP11-365P13.6, IGBP1P5, CSTL1, IQCF5, AC016629.7, CTD-2160D9.1, OR4B2P, MTCO3P22

Transcription factor: MAFF (MAF bZIP transcription factor F)
